Relations of Homo sapiens CBLB in MSigDB transcription factor motif sets, through Pathway Commons

CBLB has its expression controlled by AR; ELK1; ETS1; ETS2; FOXO4; MAZ; MIF; STAT6; VSX1.